# nicotinamide nucleotide metabolic process

Organism: Homo sapiens
Source: Harmonizome dataset GO Biological Process Annotations 2025
Set type: biological process
Association: gene-biological process associations from curated gene annotations
Measurement: association by literature curation

The chemical reactions and pathways involving nicotinamide nucleotides, any nucleotide that contains combined nicotinamide. (Gene Ontology, GO_0046496)

Genes (52):
ALDOB ALDOC CD38 ENO1 ENO2 ENO3 ENO4 FMO4 GAPDH GAPDHS GNPDA1 GPD1L HKDC1 HOOK2 HOOK3 IDH1 IDH2 KMO LDHA LOC112694756 MAP4K2 MDH1 MDH1B NADK2 NAXE
NMRK1 NMRK2 NOCT NOX1 NUDT12 NUDT13 NUDT17 PCDHB16 PFKFB1 PFKFB2 PFKL PFKM PGAM2 PGAM4 PGK1 PGK2 PGM1 PKLR PKM PROC QPRT TAC4 TP53I3 TPI1 UBL4A
UCP2 VCP

Link: http://amigo.geneontology.org/amigo/term/GO:0046496
